Organism: Sus scrofa
Source: Gene Ontology annotations
Aspect: cellular component
Evidence codes: IBA biological aspect of ancestor; IEA electronic annotation

Genes annotated directly (1):
- TRPC4AP (transient receptor potential cation channel subfamily C member 4 associated protein): is active in, IEA

Genes annotated directly: part of, IBA; IEA (10):
AMBRA1, DCAF1, DCAF10, DCAF15, DCAF16, DCAF17, DCAF5, DCAF6, DDA1, F1SPW0

Genes annotated directly: part of, IEA (10):
- CUL4B (cullin 4B)
- DCAF13 (DDB1 and CUL4 associated factor 13)
- DCAF7 (DDB1 and CUL4 associated factor 7)
- DCAF8 (DDB1 and CUL4 associated factor 8)
- DDB2 (damage specific DNA binding protein 2)
- DET1
- DTL
- ERCC8
- FBXW5 (F-box and WD repeat domain containing 5)
- RBX1 (ring-box 1)

Genes annotated directly: part of, IBA (4):
DCAF12 DCAF12L2 DCAF4 WDTC1

Further genes annotated to more specific terms (6):
ARIH1, COP1, CRBN, CUL4A, GLMN, WDR77

GO term: Cul4-RING E3 ubiquitin ligase complex
A ubiquitin ligase complex in which a cullin from the Cul4 family and a RING domain protein form the catalytic core; substrate specificity is conferred by an adaptor protein.
Identifier: GO:0080008
Parent terms: is a cullin-RING ubiquitin ligase complex
Child terms with annotated genes: Cul4A-RING E3 ubiquitin ligase complex (14); Cul4B-RING E3 ubiquitin ligase complex (6)
